Set: symporter
Species: Homo sapiens
Database: Harmonizome dataset GeneRIF Biological Term Annotations
Set type: biological term
Association: gene-biological term associations from literature-supported statements describing functions of genes
Measurement: association by literature curation

Genes (12):
- NKX2-5 (NK2 homeobox 5)
- BRAF (B-Raf proto-oncogene, serine/threonine kinase)
- TPO (thyroid peroxidase)
- SP1 (Sp1 transcription factor)
- CREM (cAMP responsive element modulator)
- SLC5A5 (solute carrier family 5 member 5)
- TFAP2A (transcription factor AP-2 alpha)
- PTTG1IP (PTTG1 interacting protein)
- DIO3 (iodothyronine deiodinase 3)
- AFP (alpha fetoprotein)
- PARP1 (poly(ADP-ribose) polymerase 1)
- SLC9A1 (solute carrier family 9 member A1)
